# autosomal dominant limb-girdle muscular dystrophy type 3

Organism: Homo sapiens
Source: Alliance of Genome Resources disease annotations
Evidence codes: IAGP association of genotype and phenotype; IEA electronic annotation

An autosomal dominant limb-girdle muscular dystrophy that has material basis in heterozygous mutation in the HNRNPDL gene on chromosome 4q21.

Associated genes (3):
- HNRNPDL (heterogeneous nuclear ribonucleoprotein D like): implicated, IAGP
- MSI1 (musashi RNA binding protein 1): implicated via orthology, IEA based on HRP1 (Sce)
- MSI2 (musashi RNA binding protein 2): implicated via orthology, IEA based on HRP1 (Sce)

Identifier: DOID:0110306
Synonyms: autosomal dominant limb-girdle muscular dystrophy type 1G; LGMD1G; muscular dystrophy limb-girdle type 1G
Parent terms: is a autosomal dominant limb-girdle muscular dystrophy
